# hsa-miR-4295

Organism: Homo sapiens
Source: Harmonizome dataset TargetScan Predicted Nonconserved microRNA Targets
Set type: microRNA
Association: target gene-microRNA associations predicted using nonconserved miRNA seed sequences
Measurement: association by computational motif search

Genes (192):
ALDH3A2, UBA3, SHLD2, RBM4, TRIM23, KRTAP26-1, ZNF555, DCPH1, GDA, ABCB5, C2orf15, WRN, SLC6A4, IL15, TMEM236, STN1, LSMEM1, CDKL2, MDFIC, FANCA, C12orf75, RAB30, SNRPE, ZNF684, KSR2,
DIAPH3, KCNJ10, CPPED1, CBY1, SEC23B, TARS3, ZSWIM2, CXCL6, CMYA5, SERBP1, HHEX, PBOV1, SAP18, TSEN34, TFB1M, G0S2, PTH, SHISA4, POP7, METTL4, COX8C, C7, NMUR2, CSF1, ZNF449,
FMR1, STEAP4, KCTD16, PPARGC1A, TSHR, SLC16A10, PDLIM2, NKAPD1, C1S, FKBP5, RET, CLUL1, DSG1, PDK1, CERCAM, UGT2B10, ZNF559-ZNF177, KRT23, PTGER2, MPP7, PCDHB4, BTAF1, AGL, ZNF177, ZNF853,
SLC8A1, GADD45A, LCORL, GABRA1, WEE1, SLAIN1, SRPX, MMP19, RAD51B, MCHR1, KRT76, GABRR1, ABCB7, SRGAP2, ZNF74, CNTNAP3, CNTNAP3B, AIG1, ZNF250, SOD2, ZBTB41, PIGM, ATP12A, UQCRQ, GPR65,
IER5L, MASTL, UBC, UFD1, RBM25, CASP8, PSEN1, ZNF614, PRR13, SLC25A27, CTAGE4, GLYATL1, CTAGE9, AXIN2, RBBP8, SLC39A12, TYW1, SYT6, TUBGCP5, TYW1B, KRTAP2-3, CCDC34, LIX1, GNPTAB, WDFY4,
GABPB2, CTAGE6, LIG4, BDH1, HSD17B11, VSIG10, NRG4, MMAA, APRG1, CNP, C4orf33, SRPRB, PDZD11, RDH11, RPS6KA5, WTAP, PLSCR4, MMP10, CCL1, R3HDM1, MATN3, UBR7, GZMK, ESR1, SYT16,
HADHB, HFM1, DUT, RAG1, GALNT13, SLC46A1, NIBAN3, RUFY2, ATP6V1C1, LIPA, ZNF44, STIM2, CREG2, FAM149A, UBQLN1, MON2, PWWP3B, ANGEL2, VPS37A, SMYD2, CLIP1, RFXAP, MAGEB2, CRY1, TEK,
SCN9A, CARF, TCIM, SLC13A1, PIGS, ABCC5, BMP6, HABP4, ATRAID, ZNF25, PGRMC2, HCCS, APAF1, TM2D2, ANTXR2, IRF8, MED17

Link: http://www.targetscan.org/cgi-bin/targetscan/vert_70/targetscan.cgi?mirg=hsa-miR-4295
